# 5-hydroxytryptophan

Organism: Homo sapiens
Source: DSigDB
Evidence: text mining of abstracts

Genes named with it (12):
- CSF2 (colony stimulating factor 2): PMID 21183371, 23430801, 20337188, 19958238, 19958238, 23430870
- MAOB (monoamine oxidase B): PMID 22964922, 22964922, 23872136, 21624345, 22342491, 23286698
- DDR2 (discoidin domain receptor tyrosine kinase 2): PMID 22110352, 20190542, 23336047, 24747753, 21183371, 23306210
- APPBP2 (amyloid beta precursor protein binding protein 2): PMID 19900542, 20880398, 20880398, 20128809, 19789362
- GCH1 (GTP cyclohydrolase 1): PMID 21475622, 23754283, 23660475, 23660475, 20722968
- CD52 (CD52 molecule): PMID 21699597, 21554125, 20813116, 22608139, 23680574, 24284262
- ATN1 (atrophin 1): PMID 24321061, 23138986, 22832064, 22325981, 23430801, 22729819
- TPH1 (tryptophan hydroxylase 1): PMID 23433710, 23754283, 23754283, 22829864, 22415302, 24280562
- DLX3 (distal-less homeobox 3): PMID 23942622, 24321061, 22443164, 22443164, 21441904, 21441904
- HTT (huntingtin): PMID 22964922, 22494644, 23336047, 21183371, 21183371, 21183371
- HTR4 (5-hydroxytryptamine receptor 4): PMID 23354536, 24004632, 20085755, 23336054, 23935583, 23935583
- DDC (dopa decarboxylase): PMID 24433490, 24068759, 23059975, 23059975, 24407024, 24407024
